Organism: Homo sapiens
Source: miEAA, GO Annotations indirect mature

microRNAs (31):
- hsa-miR-106b-5p
- hsa-miR-1229-3p
- hsa-miR-127-5p
- hsa-miR-17-5p
- hsa-miR-192-5p
- hsa-miR-204-5p
- hsa-miR-20a-5p
- hsa-miR-20b-5p
- hsa-miR-21-5p
- hsa-miR-211-5p
- hsa-miR-26b-5p
- hsa-miR-335-5p
- hsa-miR-3606-3p
- hsa-miR-3675-3p
- hsa-miR-375-3p
- hsa-miR-376c-3p
- hsa-miR-377-3p
- hsa-miR-382-5p
- hsa-miR-4282
- hsa-miR-432-5p
- hsa-miR-4446-5p
- hsa-miR-4684-5p
- hsa-miR-4755-5p
- hsa-miR-5006-3p
- hsa-miR-513a-3p
- hsa-miR-513c-3p
- hsa-miR-519d-3p
- hsa-miR-519d-5p
- hsa-miR-623
- hsa-miR-6771-3p
- hsa-miR-93-5p

microRNA set: retinal rod cell development (GO:0046548)
